Cell type: M2 macrophage, Prostate, Prostate Cancer
Species: Homo sapiens
Database: CellMarker 2.0
Cell Ontology: CL:0000890
Papers: Subversion of infiltrating prostate macrophages to a mixed immunosuppressive tumor-associated macrophage phenotype. Clinical and translational medicine 2022 (PMID 35075795)
Tissue: Prostate
Condition: Prostate Cancer

Marker genes (2):
- MRC1 (mannose receptor C-type 1): reported as CD206; review (PMID 35075795)
- CD163 (CD163 molecule): review (PMID 35075795)
